protein serine/threonine kinase activity
Mus musculus, Gene Ontology annotations

Catalysis of the reactions: ATP + protein serine = ADP + protein serine phosphate, and ATP + protein threonine = ADP + protein threonine phosphate.

Identifier: GO:0004674
Parent terms: is a protein kinase activity
Child terms with annotated genes: transmembrane receptor protein serine/threonine kinase activity (17); 3-phosphoinositide-dependent protein kinase activity (1); DNA-dependent protein kinase activity (2); AMP-activated protein kinase activity (7); calcium/calmodulin-dependent protein kinase activity (25); myosin light chain kinase activity (4); cyclic nucleotide-dependent protein kinase activity (5); cyclin-dependent protein serine/threonine kinase activity (29); eukaryotic translation initiation factor 2alpha kinase activity (4); diacylglycerol-dependent serine/threonine kinase activity (17); G protein-coupled receptor kinase activity (6); MAP kinase activity (16); MAP kinase kinase kinase activity (25); ribosomal protein S6 kinase activity (6); pyruvate dehydrogenase (acetyl-transferring) kinase activity (5); MAP kinase kinase kinase kinase activity (6); RNA polymerase II CTD heptapeptide repeat kinase activity (11); IkappaB kinase activity (3); calcium-dependent protein serine/threonine kinase activity (12); Fas-activated serine/threonine kinase activity (1); GTP-dependent protein kinase activity (2); histone H3S10 kinase activity (4); histone H3T11 kinase activity (3); histone H3T6 kinase activity (2); histone H2AXS139 kinase activity (3); histone H3S28 kinase activity (3); histone H2AS1 kinase activity (1); [hydroxymethylglutaryl-CoA reductase (NADPH)] kinase activity (2); [3-methyl-2-oxobutanoate dehydrogenase (acetyl-transferring)] kinase activity (1); tau-protein kinase activity (18); histone H3T3 kinase activity (2); Rho-dependent protein serine/threonine kinase activity (2); histone H1-4S187 kinase activity (1); histone H1-4S27 kinase activity (1); histone H1-4S35 kinase activity (1); histone H2BS36 kinase activity (2); histone H2AT120 kinase activity (1)
Aspect: molecular function
Evidence codes: EXP inferred from experiment; IBA biological aspect of ancestor; IDA direct assay; IEA electronic annotation; IGI genetic interaction; IMP mutant phenotype; ISA sequence alignment; ISO sequence orthology; ISS sequence or structural similarity; NAS non-traceable author statement; TAS traceable author statement

Genes annotated directly (175):
- Acvr1b: enables, IDA PMID:18039968; IEA; ISO
- Acvr1c: enables, ISO; IEA
- Acvr2a: enables, TAS; ISO
- Acvr2b: enables, IDA PMID:1326537; IEA; ISO
- Akt1 (Akt serine/threonine kinase 1): enables, EXP PMID:10454575; IMP PMID:10983986; IDA (has input Eif2ak3; part of negative regulation of PERK-mediated unfolded protein response) PMID:21954288; IDA PMID:22057101; 10 more
- Akt2: enables, EXP PMID:19372382; IDA (has input Ralgapa2) PMID:21148297; IDA (has input Eif2ak3; part of negative regulation of PERK-mediated unfolded protein response) PMID:21954288; IDA PMID:26286748; 5 more
- Akt3: enables, IDA (has input Eif2ak3; part of negative regulation of PERK-mediated unfolded protein response) PMID:21954288; IEA; IBA; ISO
- Atr: enables, TAS; IEA; ISS; IBA; 1 more
- Aurkb: enables, IDA PMID:29518391; TAS; IEA; ISO
- Blvra: enables, IDA (has input Gsk3b) PMID:27738106
- Bmpr1a: enables, TAS (part of BMP signaling pathway; part of BMP receptor activity) PMID:10564272; IEA; ISO
- Bmpr2: enables, IMP (directly positively regulates MAP kinase kinase kinase kinase activity) PMID:11714695; IDA PMID:21976273
- Brsk1: enables, IDA PMID:19648910; IEA; ISO; ISS
- Brsk2 (BR serine/threonine kinase 2): enables, IDA PMID:15705853; IDA (has input Wee1) PMID:20026642; IEA; ISO
- Camk2a: enables, IMP PMID:12660151; IDA (has input Homer3) PMID:18480293; IMP (occurs in heart; has input Mcu) PMID:23051746; IMP (has input UniProtKB:Q9Y4D2) PMID:23502535; 3 more
- Camk2b: enables, IMP PMID:12660151; IDA (has input Chrm3) PMID:19332541
- Camk2d: enables, IMP PMID:12660151; IDA PMID:20877009; ISO
- Camk2g: enables, IMP PMID:12660151
- Cdk1: enables, IDA PMID:29518391; ISS; IEA; ISO
- Cdk10: enables, ISS; IBA; IEA; ISO
- Cdk14: enables, ISS PMID:9547506
- Cdk16: enables, IMP PMID:16461345; ISO; IEA
- Cdk2 (cyclin dependent kinase 2): enables, IDA PMID:23599433; IEA; ISO
- Cdk20: enables, IBA; ISO (has input Cdk2) PMID:18508765
- Cdk5 (cyclin dependent kinase 5): enables, IDA (has input Cep78) PMID:12941275; IDA PMID:15489224; IDA (has input Cask) PMID:18054859; IDA (has input Ndel1) PMID:18054859; 6 more
- Cdk7: enables, IDA (occurs in nucleoplasm) PMID:20231280
- Cdkl5: enables, IDA (part of positive regulation of excitatory synapse assembly; occurs in dendritic spine; has input Lrrc4c; directly positively regulates protein-macromolecule adaptor activity) PMID:22922712; IDA (part of regulation of microtubule polymerization or depolymerization; occurs in glutamatergic neuron; occurs in dendrite; has input Arhgef2; has input Mapre2) PMID:30266824; ISS; ISO
- Chuk: enables, ISS; IBA; ISO
- Cilk1: enables, IDA PMID:10699974; IEA; ISS; IBA; 1 more
- Cit: enables, IDA PMID:9792683; TAS; IEA
- Clk1: enables, IDA PMID:1825055; IDA PMID:1986248; IBA; IEA; 1 more
- Clk2: enables, IDA PMID:9307018; IBA; IEA; ISO
- Clk3: enables, IDA PMID:9307018; IBA; IEA
- Clk4: enables, IDA PMID:9307018; IBA; IEA
- Csnk1a1: enables, IDA (has input Nlrp3; part of negative regulation of NLRP3 inflammasome complex assembly) PMID:34615873; TAS; IEA; ISS (has input Lrrk2); 3 more
- Csnk1d: enables, TAS; IEA; IBA; ISO
- Csnk1e: enables, TAS; IEA; IBA; ISO
- Csnk2a1: enables, TAS; IEA; ISO; ISS; 2 more
- Csnk2a2: enables, IMP (occurs in striatum neuron; has input PR:000049838; has output PR:000049834) PMID:18496528; IDA PMID:9694889; IEA; IBA; 1 more
- Dapk3: enables, IDA PMID:9488481; IEA; IBA; ISO
- Dbf4 (DBF4 zinc finger): enables, ISA PMID:11250080
- Dipk1c: enables, IDA PMID:35858575
- Dmpk: enables, IDA PMID:15598648; IEA; ISS; IBA; 1 more
- Dyrk1a: enables, IGI with UniProtKB:Q13627 (has input Mapt; occurs in hippocampal pyramidal neuron; has input Mapt; occurs in frontal cortex; has input Mapt) PMID:17906291; IDA PMID:20123978; IDA PMID:20736167; ISS; 2 more
- Dyrk2: enables, ISS; IBA; IEA; ISO
- Dyrk3: enables, IMP PMID:20167603; ISS; IBA; IEA; 1 more
- Eif2ak3: enables, IDA PMID:9930704; TAS; IEA; ISO
- Eif2ak4: enables, IDA PMID:10504407; IEA
- Ern1: enables, IDA PMID:25164867; IEA; ISS; IBA; 1 more
- Fam20c: enables, IDA PMID:22900076; IEA; IBA; ISO
- Grk2: enables, IDA PMID:17544362; IEA
- Gsk3a: enables, IMP PMID:16543145; IDA (has input Ror2) PMID:17986005; IEA; IBA; 1 more
- Gsk3b: enables, IDA PMID:12805290; IMP PMID:16543145; IDA (has input Gli2; part of negative regulation of smoothened signaling pathway) PMID:16611981; IDA (has input Ror2) PMID:17986005; 14 more
- Haspin: enables, IDA PMID:10358056; IEA
- Hipk2: enables, IDA PMID:16407227; IEA; IBA; ISO; 1 more
- Hipk3: enables, IDA PMID:11034606; IEA; IBA
- Htatip2: enables, ISO; IBA
- Ikbkb: enables, IDA PMID:25326420; IEA; IBA; ISO
- Irak3: enables, IDA PMID:12054681; IEA; ISO
- Lats1 (large tumor suppressor): enables, IDA (has input Nlrp3; part of positive regulation of NLRP3 inflammasome complex assembly) PMID:39173637; IEA; ISS; IBA; 1 more
- Lats2 (large tumor suppressor 2): enables, IDA (has input Nlrp3; part of positive regulation of NLRP3 inflammasome complex assembly) PMID:39173637; IEA; ISS; IBA; 1 more
- Lmtk2 (lemur tyrosine kinase 2): enables, IEA; ISO; ISO PMID:15005709
- Lrrk2: enables, IDA (has input PR:000049893; has output PR:000049890) PMID:27798112; IMP PMID:27798112; IMP PMID:28720718; IEA; 1 more
- Map2k1: enables, IDA (directly positively regulates protein serine/threonine kinase activity) PMID:23283332; IDA (part of MAPK cascade; part of ERBB2-ERBB3 signaling pathway) PMID:24493648; ISO (directly positively regulates protein serine/threonine kinase activity) PMID:33331896
- Map2k2: enables, ISO (directly positively regulates protein serine/threonine kinase activity) PMID:33331896
- Map3k1: enables, IBA; ISO
- Map3k12: enables, IMP (has input Map2k4; occurs in neuron; part of JNK cascade) PMID:27511108; IDA PMID:7983011; IDA (has input Map3k12) PMID:8663324; IBA
- Map3k13: enables, IMP (has input Map2k4; occurs in neuron; part of JNK cascade) PMID:27511108; IBA; IEA; ISO
- Map3k14: enables, IDA (has input Nfkb2) PMID:11239468; IEA; ISO
- Map3k20: enables, IDA PMID:11042189; IEA; ISO
- Map3k7: enables, IMP (part of positive regulation of canonical NF-kappaB signal transduction) PMID:16260493; IDA (has input UniProtKB:Q9Z138) PMID:18762249; TAS; IEA; 1 more
- Map4k1 (mitogen-activated protein kinase kinase kinase kinase 1): enables, IDA PMID:9003777; IEA; ISO
- Map4k4: enables, IDA PMID:9135144; IEA; IBA; ISO
- Mapk1: enables, IDA (has input Dusp1) PMID:11854404; IDA (has input Fxr1) PMID:26240334; TAS; ISO; 3 more
- Mapk11: enables, EXP PMID:16364914; TAS; IBA; IEA; 1 more
- Mapk12: enables, TAS; IBA; ISO; IEA
- Mapk13: enables, TAS; ISO; IBA; IEA
- Mapk14: enables, EXP PMID:16364914; IDA (has input Nfatc4) PMID:18347059; TAS; IBA; 1 more
- Mapk3: enables, TAS; IBA; IEA; ISO; 1 more
- Mapk6: enables, IBA; IEA
- Mapk7: enables, IDA (has input Nfatc4) PMID:18347059; IBA; IEA
- Mapk8: enables, IMP (part of MAPK cascade) PMID:10493750; IDA (has input Gabpa; directly positively regulates DNA-binding transcription activator activity, RNA polymerase II-specific) PMID:11318655; IDA PMID:24127566; IDA (has input PR:000049783; has output PR:000049782) PMID:24889144; 4 more
- Mapkap1: contributes to, IEA; ISO
- Mapkapk2: enables, IDA PMID:12456657; IDA PMID:17906627; IDA (has input Ube2j1) PMID:24020373; IDA PMID:9628873; 2 more
- Mapkapk5: enables, IDA PMID:15577943; IDA PMID:16973613; IDA PMID:17254968; IDA PMID:20640477; 4 more
- Mark3: enables, IEA; ISS; ISO; ISS (has input Cdc25c) PMID:9543386
- Mast1: enables, IEA; ISS; IBA
- Mast2: enables, IDA PMID:8246979; IEA; IBA
- Melk: enables, IDA PMID:18948261; IEA; IBA; ISO; 2 more
- Mink1: enables, IDA PMID:10708748; IEA; IBA; ISO
- Mknk1: enables, IDA PMID:9155017; IEA; ISO
- Mknk2 (MAP kinase-interacting serine/threonine kinase 2): enables, IDA PMID:9155017; IEA; ISO
- Mlst8: contributes to, IEA; ISO
- Mok: enables, IBA; IEA; ISO
- Mtor: contributes to, ISO | enables, IDA PMID:11707573; IDA (occurs in fibroblast; has input Nfatc4) PMID:18347059; IDA (has input Akt1; part of TORC2 signaling; part of regulation of phosphatidylinositol 3-kinase/protein kinase B signal transduction) PMID:18566586; IDA (has input Prkce; part of TORC2 signaling) PMID:18566587; 18 more
- Myo3a: enables, IDA PMID:21895655; IEA; IBA
- Myo3b: enables, IDA PMID:21895655; IEA; IBA
- Nek4: enables, IDA PMID:10529384; IEA; IBA
- Nek6: enables, IDA (has input UniProtKB:P40763) PMID:20595392; ISS; ISO; IEA
- Nek7 (NIMA (never in mitosis gene a)-related expressed kinase 7): enables, ISS; IBA; ISO; IEA
- Nlk: enables, IDA PMID:15004007; IBA; IEA; ISO
- Nrbp1 (nuclear receptor binding protein 1): enables, ISO PMID:11956649
- Pak1: enables, IDA (has input PR:000050559; has output PR:000050558) PMID:28408623; IEA; ISS; IBA; 2 more
- Pak2: enables, IDA (has input PR:000050559; has output PR:000050558) PMID:28408623; IEA; IBA; ISO; 2 more
- Pak3 (p21 (RAC1) activated kinase 3): enables, TAS; IEA; IBA; ISO
- Pak4: enables, IDA (part of negative regulation of triglyceride catabolic process; directly negatively regulates lipase activator activity) PMID:38216738; IEA; ISS; IBA; 1 more
- Pak5: enables, IDA PMID:12897128; IEA; IBA
- Pbk: enables, IDA (has input Dusp1) PMID:21715333; IEA; IBA; ISO PMID:10779557
- Pdpk1: enables, IMP (has input Akt1) PMID:19549840; IEA; IBA; ISO
- Pikfyve: enables, IDA PMID:11123925; IEA
- Pim1: enables, IDA (has input Pim1) PMID:1825810; IDA PMID:18438430; IEA; IBA; 1 more
- Pim2: enables, IDA PMID:12869584; IDA PMID:18438430; IEA; IBA; 1 more
- Pink1: enables, IDA PMID:14607334; IDA (has input Ndufa10) PMID:24652937; IMP PMID:24784582; IMP (has input Hdac3) PMID:25305081; 3 more
- Plk1: enables, IDA PMID:22405274; IDA PMID:27979967; IMP PMID:27979967; IEA; 3 more
- Plk2: enables, IDA PMID:12897130; IBA; ISO; IEA
- Plk3: enables, IDA (has input Pten; part of negative regulation of phosphatidylinositol 3-kinase/protein kinase B signal transduction) PMID:20940307; IEA; IBA; ISO
- Plk4: enables, IDA PMID:17891141; IEA; ISO
- Prkaa1: enables, IDA (has input UniProtKB:Q8K4Q0; part of negative regulation of TORC1 signaling; part of cellular response to starvation) PMID:32912901; IDA (has input Chka) PMID:34077757; IEA; IBA; 1 more
- Prkaa2: enables, IMP PMID:16308421; IDA (has input UniProtKB:Q8K4Q0; part of negative regulation of TORC1 signaling; part of cellular response to starvation) PMID:32912901; IDA (has input Chka) PMID:34077757; TAS; 3 more
- Prkaca: enables, IDA (part of positive regulation of triglyceride catabolic process; has input Lipe; has output Lipe) PMID:10634941; IGI with Plin1 (part of positive regulation of triglyceride catabolic process; occurs in lipid droplet; has input Plin1; has output Plin1; directly negatively regulates protein sequestering activity) PMID:16595669; IMP (occurs in lipid droplet; has output Plin1; directly negatively regulates protein sequestering activity) PMID:19850935; IDA (has input UniProtKB:Q9VM90) PMID:29473541; 7 more
- Prkacb: enables, TAS; IEA
- Prkca: enables, IDA (has input Ppp1r1a) PMID:14966518; IEA; IBA; ISO
- Prkcb (protein kinase C, beta): enables, IDA (has input Irs2) PMID:23775122; IEA; IBA; ISO; 1 more
- Prkcd: enables, IMP (has input Gli1; part of negative regulation of smoothened signaling pathway) PMID:19015273; IDA (has input Card9; positively regulates antifungal innate immune response) PMID:22265677; IEA; IBA; 1 more
- Prkce: enables, IDA (has input Gabrg2) PMID:17875639; IEA; IBA; ISO
- Prkcz: enables, IDA PMID:21131967; IEA; IBA; ISO
- Prkd1: enables, IDA (part of positive regulation of NLRP3 inflammasome complex assembly; has input Nlrp3) PMID:28716882; IEA; ISS; IBA; 1 more
- Prkg1: enables, IDA (has input Vasp; has output PR:000044496) PMID:22922339; IEA
- Prkx: enables, IEA; ISS PMID:10729225
- Raf1: enables, IMP PMID:18202127; IMP (part of insulin receptor signaling pathway; directly positively regulates MAP kinase kinase activity) PMID:20056832; IEA; ISO; 1 more
- Rictor: contributes to, IEA; ISO
- Ripk1: enables, IMP PMID:27819682; IDA PMID:28701375; IMP PMID:30988283; IMP PMID:31511692; 6 more
- Ripk2: enables, IDA PMID:19473975; IEA
- Ripk3: enables, IDA PMID:24012422; IDA PMID:24095729; IDA PMID:32200799; IDA PMID:32296175; 2 more
- Rock2: enables, IMP (has input Myl2; occurs in cerebral cortex neuron; occurs in dentate gyrus molecular layer; part of positive regulation of amyloid-beta formation; has output App) PMID:24305806; IMP (has input Eef1a1; occurs in brain microvascular endothelial cell; part of mRNA destabilization; causally upstream of myosin-light-chain-phosphatase activity; occurs in brain microvascular endothelial cell) PMID:29353861; IEA; ISO
- Rps6ka2: enables, IDA (occurs in fibroblast) PMID:7508917; TAS; IEA
- Rps6ka3: enables, IDA PMID:12016217; IEA
- Rps6ka5: enables, IDA PMID:12628924; IEA; IBA; ISO
- Rptor (regulatory associated protein of MTOR, complex 1): contributes to, ISO
- Sbk1: enables, IEA; IBA; ISO; ISO PMID:11322885
- Sgk3: enables, IDA PMID:11050396; IEA; IBA; ISO
- Sik1: enables, IDA PMID:12624099; IDA PMID:15177563; IDA PMID:16148943; IDA PMID:17468767; 4 more
- Sik2: enables, IDA PMID:12624099; IEA; IBA; ISO
- Srpk1: enables, IDA PMID:9446799; IEA; IBA; ISO
- Srpk2: enables, IDA PMID:9446799; IEA; IBA; ISO
- Srpk3 (serine/arginine-rich protein specific kinase 3): enables, IDA (has input Lbr) PMID:16140986; IDA (has input Srsf1) PMID:16140986; IEA; IBA
- Stk10: enables, TAS PMID:8956278; IEA; ISS; IBA; 1 more
- Stk11: enables, IDA PMID:11853558; IMP PMID:16308421; IDA PMID:17482548; IMP PMID:17855357; 10 more
- Stk16: enables, IDA PMID:9712705; IEA; IBA; ISO
- Stk33: enables, IDA PMID:18811945; IMP (has input Akap3; has input Akap4; part of spermatogenesis) PMID:37146716; IMP PMID:38781365; IEA; 2 more
- Stk36: enables, IDA (has input Gli2; part of positive regulation of smoothened signaling pathway; occurs in ciliary tip) PMID:38096226; IEA; ISO
- Stk38l: enables, IEA; ISS; IBA; ISO; 1 more
- Stk39 (serine/threonine kinase 39): enables, IMP (has input Slc12a6) PMID:27782176; IEA; ISS; IBA; 2 more
- Stk4: enables, IEA; ISS; IBA; ISO; 1 more
- Strada (STE20-related kinase adaptor alpha): contributes to, ISO
- Syk: enables, IEA; ISO PMID:23071339
- Tbk1: enables, IDA (has input Optn) PMID:21617041; IDA (has input Mtor; part of positive regulation of TORC2 signaling) PMID:34245780; IEA; IBA; 1 more
- Tesk1 (testis specific protein kinase 1): enables, IBA; ISO; IEA
- Tesk2: enables, ISS; IBA; ISO; IEA
- Tgfbr1: enables, ISO; IEA
- Trp53rkb: enables, IEA; IBA; ISO; ISO PMID:11546806; 1 more
- Tssk1 (testis-specific serine kinase 1): enables, IDA PMID:23599433; IEA; ISS; IBA; 1 more
- Tssk2: enables, IDA PMID:18367677; IDA PMID:18533145; IDA PMID:23599433; IEA; 2 more
- Tssk3: enables, TAS PMID:10781952; IDA PMID:16336268; IEA; ISS; 2 more
- Tssk4: enables, IMP (has input Tssk4) PMID:23054012; IDA PMID:23599433; IMP PMID:26940607; IMP (has input Odf2) PMID:26961893; 4 more
- Tssk5: enables, IEA; ISS; IBA
- Tssk6: enables, IDA PMID:23599433; IEA; ISS; IBA; 1 more
- Ttbk2: enables, IDA PMID:11257498; IMP (occurs in fibroblast) PMID:21548880; IMP (occurs in brain) PMID:21548880; IMP (occurs in testis) PMID:21548880; 5 more
- Ttk: enables, IBA; IEA; ISO
- Ulk1: enables, IDA PMID:18443221; IMP (has input Atg13; causally upstream of positive regulation of type 2 mitophagy) PMID:21855797; IDA (part of positive regulation of autophagy; has input Sqstm1) PMID:25723488; IEA; 2 more
- Ulk2: enables, IDA PMID:18443221; IEA; IBA; ISO
- Vrk1 (vaccinia related kinase 1): enables, IDA PMID:14645249; IDA (has input Kat5) PMID:33076429; IEA; IBA; 1 more
- Vrk2: enables, IDA PMID:14645249; IEA; IBA; ISO
- Wnk1 (WNK lysine deficient protein kinase 1): enables, IMP (occurs in T cell; part of T cell receptor signaling pathway; occurs in T cell; part of chemokine (C-C motif) ligand 21 signaling pathway) PMID:27400149; IEA; ISS; IBA; 1 more
- Wnk4: enables, IMP (has input Stk39; has input Oxsr1) PMID:21486947; IEA; ISS; IBA; 1 more

Genes annotated directly: enables, IEA; ISS; IBA; ISO (39):
Aak1, Alpk1, Atm, Cdc42bpb, Cdc42bpg, Chek2, Ern2, Limk1, Limk2, Mark1, Mastl, Nek11, Nek9, Nim1k, Nuak1, Nuak2, Oxsr1, Pask, Pim3, Pkn1, Pkn2, Prkci, Prpf4b, Pskh1, Riok3,
Rps6ka4, Slk, Snrk, Stk17b, Stk24, Stk3, Stk38, Taok1, Taok2, Tlk1, Tlk2, Tnik, Uhmk1, Ulk3

Genes annotated directly: enables, IEA; ISS; ISO (14):
Bckdk, Chek1, Gak, Grk5, Map4k3, Map4k5, Mapkapk3, Mark2, Mark4, Mos, Rock1, Rps6ka1, Sik3, Trpm7

Genes annotated directly: enables, IEA; IBA; ISO (18):
- Csnk1g3 (casein kinase 1, gamma 3)
- Cdc42bpa (CDC42 binding protein kinase alpha)
- Csnk1g2 (casein kinase 1, gamma 2)
- Rps6kb2 (ribosomal protein S6 kinase B2)
- Sgk2 (serum/glucocorticoid regulated kinase 2)
- Rps6kb1 (ribosomal protein S6 kinase B1)
- Cdk11b (cyclin dependent kinase 11B)
- Prkdc (protein kinase, DNA activated, catalytic polypeptide)
- Prkcq (protein kinase C, theta)
- Ttbk1 (tau tubulin kinase 1)
- Smg1 (SMG1 nonsense mediated mRNA decay associated PI3K related kinase)
- Ikbke (inhibitor of kappaB kinase epsilon)
- Taok3 (TAO kinase 3)
- Wnk3 (WNK lysine deficient protein kinase 3)
- Stk25 (serine/threonine kinase 25 (yeast))
- Prkd2 (protein kinase D2)
- Sgk1 (serum/glucocorticoid regulated kinase 1)
- Csnk1g1 (casein kinase 1, gamma 1)

Genes annotated directly: enables, IEA (50):
- 1810024B03Rik (RIKEN cDNA 1810024B03 gene)
- Aatk (apoptosis-associated tyrosine kinase)
- Alpk2 (alpha-kinase 2)
- Alpk3 (alpha-kinase 3)
- Ankk1 (ankyrin repeat and kinase domain containing 1)
- Aurkc (aurora kinase C)
- Bcr (BCR activator of RhoGEF and GTPase)
- Ciita (class II transactivator)
- Dcaf1 (DDB1 and CUL4 associated factor 1)
- Eef2k (eukaryotic elongation factor-2 kinase)
- Eif2ak1 (eukaryotic translation initiation factor 2 alpha kinase 1)
- Gm5157 (predicted gene 5157)
- Gm5890 (predicted gene 5890)
- Gm6176 (predicted gene 6176)
- Gm6882 (predicted gene 6882)
- Grk1 (G protein-coupled receptor kinase 1)
- Grk3 (G protein-coupled receptor kinase 3)
- Grk6 (G protein-coupled receptor kinase 6)
- Kalrn (kalirin, RhoGEF kinase)
- Ksr1 (kinase suppressor of ras 1)
- Lmtk3 (lemur tyrosine kinase 3)
- Lrrk1 (leucine-rich repeat kinase 1)
- Map3k19 (mitogen-activated protein kinase kinase kinase 19)
- Mylk4 (myosin light chain kinase family, member 4)
- Nek1 (NIMA (never in mitosis gene a)-related expressed kinase 1)
- Nek3 (NIMA (never in mitosis gene a)-related expressed kinase 3)
- Nek5 (NIMA (never in mitosis gene a)-related expressed kinase 5)
- Nme1 (NME/NM23 nucleoside diphosphate kinase 1)
- Nme7 (NME/NM23 family member 7)
- Nrk (Nik related kinase)
- Obscn (obscurin, cytoskeletal calmodulin and titin-interacting RhoGEF)
- Pdik1l (PDLIM1 interacting kinase 1 like)
- Phkg1 (phosphorylase kinase gamma 1)
- Pik3ca (phosphatidylinositol-4,5-bisphosphate 3-kinase catalytic subunit alpha)
- Pik3cb (phosphatidylinositol-4,5-bisphosphate 3-kinase catalytic subunit beta)
- Pik3cg (phosphatidylinositol-4,5-bisphosphate 3-kinase catalytic subunit gamma)
- Pkm (pyruvate kinase, muscle)
- Prkg2 (protein kinase, cGMP-dependent, type II)
- Riok2 (RIO kinase 2)
- Ripk4 (receptor-interacting serine-threonine kinase 4)
- Rps6ka6 (ribosomal protein S6 kinase A6)
- Rskr (ribosomal protein S6 kinase related)
- Sbk2 (SH3-binding domain kinase family, member 2)
- Speg (SPEG complex locus)
- Stk31 (serine threonine kinase 31)
- Stk35 (serine/threonine kinase 35)
- Stk40 (serine/threonine kinase 40)
- Tgfbr2 (transforming growth factor, beta receptor II)
- Tnk2 (tyrosine kinase, non-receptor, 2)
- Trio (triple functional domain (PTPRF interacting))

Genes annotated directly: enables, IEA; ISO (28):
Abl1 Acvr1 Acvrl1 Araf Aurka Bmpr1b Braf Bub1 Bub1b Cask Cdk19 Cdk9 Csnk2b Eif2ak2 Fastk Grk4 Irak1 Irak4 Ksr2 Map3k10 Map3k9 Map4k2 Pgk1 Pkmyt1 Taf1
Top1 Trpm6 Ttn

Genes annotated directly: enables, IEA; IBA (41):
- 4921509C19Rik (RIKEN cDNA 4921509C19 gene)
- Bmp2k (BMP2 inducible kinase)
- Cdc7 (cell division cycle 7)
- Dapk1 (death associated protein kinase 1)
- Dapk2 (death-associated protein kinase 2)
- Dclk1 (doublecortin-like kinase 1)
- Dclk2 (doublecortin-like kinase 2)
- Dclk3 (doublecortin-like kinase 3)
- Gm4922 (predicted gene 4922)
- Gm7168 (predicted gene 7168)
- Gm7356 (predicted gene 7356)
- Gm7358 (predicted gene 7358)
- Hipk1 (homeodomain interacting protein kinase 1)
- Hipk4 (homeodomain interacting protein kinase 4)
- Hunk (hormonally upregulated Neu-associated kinase)
- Mak (male germ cell-associated kinase)
- Mast3 (microtubule associated serine/threonine kinase 3)
- Mast4 (microtubule associated serine/threonine kinase family member 4)
- Nek10 (NIMA (never in mitosis gene a)- related kinase 10)
- Nek2 (NIMA (never in mitosis gene a)-related expressed kinase 2)
- Nek8 (NIMA (never in mitosis gene a)-related expressed kinase 8)
- Pak6 (p21 (RAC1) activated kinase 6)
- Pik3r4 (phosphoinositide-3-kinase regulatory subunit 4)
- Pkn3 (protein kinase N3)
- Prkcg (protein kinase C, gamma)
- Prkch (protein kinase C, eta)
- Prkd3 (protein kinase D3)
- Riok1 (RIO kinase 1)
- Sbk3 (SH3 domain binding kinase family, member 3)
- Smok1 (sperm motility kinase 1)
- Smok2a (sperm motility kinase 2A)
- Smok2b (sperm motility kinase 2B)
- Smok3a (sperm motility kinase 3A)
- Smok3b (sperm motility kinase 3B)
- Smok3c (sperm motility kinase 3C)
- Stk26 (serine/threonine kinase 26)
- Stk32a (serine/threonine kinase 32A)
- Stk32b (serine/threonine kinase 32B)
- Stk32c (serine/threonine kinase 32C)
- Tnni3k (TNNI3 interacting kinase)
- Wnk2 (WNK lysine deficient protein kinase 2)

Genes annotated directly: enables, ISS; IEA; ISO (6):
- Camk1 (calcium/calmodulin-dependent protein kinase I)
- Cdk15 (cyclin dependent kinase 15)
- Cpne3 (copine III)
- Mapk9 (mitogen-activated protein kinase 9)
- Pck2 (phosphoenolpyruvate carboxykinase 2 (mitochondrial))
- Pdk3 (pyruvate dehydrogenase kinase, isoenzyme 3)

Genes annotated directly: enables, IBA (15):
Cdkl4, Mapk4, Map3k3, Mapk15, Map3k2, Nrbp2, Dyrk1b, Camkk2, Vrk3, Stkld1, Cdkl2, Cdkl3, Dyrk4, Cdkl1, Fjx1

Genes annotated directly: enables, ISO (5):
- Brd2 (bromodomain containing 2)
- Pdk2 (pyruvate dehydrogenase kinase, isoenzyme 2)
- Pdk1 (pyruvate dehydrogenase kinase, isoenzyme 1)
- Nme2 (NME/NM23 nucleoside diphosphate kinase 2)
- Map3k11 (mitogen-activated protein kinase kinase kinase 11)

Shown not to apply (6):
- Ilk (integrin linked kinase): enables, ISS
- Cdk20 : enables, ISO PMID:18508765
- Mlkl (mixed lineage kinase domain-like): enables, IBA
- Fam20a (FAM20A, golgi associated secretory pathway pseudokinase): enables, ISS
- Nrbp1 : enables, IBA
- Whr1 (winged helix repair factor 1): enables, ISS; IBA

Complexes and other annotated entities (12):
- Beta-catenin destruction core complex, Apc2-Axin2-Gsk3b: enables, NAS PMID:11955436
- Beta-catenin destruction core complex, Apc-Axin1-Gsk3b variant: enables, NAS PMID:11955436
- Beta-catenin destruction core complex, Apc-Axin1-Gsk3a variant: enables, NAS PMID:11955436
- TGF-beta-3-TGFR complex: enables, ISS
- Beta-catenin destruction core complex, Apc-Axin2-Gsk3b variant: enables, NAS PMID:11955436
- Beta-catenin destruction core complex, Apc2-Axin2-Gsk3a variant: enables, NAS PMID:11955436
- Beta-catenin destruction core complex, Apc2-Axin1-Gsk3a variant: enables, NAS PMID:11955436
- Beta-catenin destruction core complex, Apc-Axin2-Gsk3a variant: enables, NAS PMID:11955436
- General transcription factor complex TFIID, Taf4b variant: enables, ISS
- TGF-beta-2-TGFR complex: enables, ISS
- Beta-catenin destruction core complex, Apc2-Axin1-Gsk3b variant: enables, NAS PMID:11955436
- ULK1-ATG13-RB1CC1-ATG101 autophagy initiation complex: enables, IMP PMID:18936157

Further genes annotated to more specific terms (44):
- Prkag1 (protein kinase, AMP-activated, gamma 1 non-catalytic subunit)
- Prkag2 (protein kinase, AMP-activated, gamma 2 non-catalytic subunit)
- Cdk8 (cyclin dependent kinase 8)
- Amhr2 (anti-Mullerian hormone type 2 receptor)
- Cdk4 (cyclin dependent kinase 4)
- Camk1g (calcium/calmodulin-dependent protein kinase I gamma)
- Cdk18 (cyclin dependent kinase 18)
- Brd4 (bromodomain containing 4)
- Sostdc1 (sclerostin domain containing 1)
- Cdk17 (cyclin dependent kinase 17)
- Ptk2b (PTK2 protein tyrosine kinase 2 beta)
- Mylk3 (myosin light chain kinase 3)
- Map3k8 (mitogen-activated protein kinase kinase kinase 8)
- Camk4 (calcium/calmodulin-dependent protein kinase IV)
- Map3k6 (mitogen-activated protein kinase kinase kinase 6)
- Map3k15 (mitogen-activated protein kinase kinase kinase 15)
- Ccnk (cyclin K)
- Mapk10 (mitogen-activated protein kinase 10)
- Camk1d (calcium/calmodulin-dependent protein kinase ID)
- Phkg2 (phosphorylase kinase, gamma 2 (testis))
- Cdk12 (cyclin dependent kinase 12)
- Mylk2 (myosin, light polypeptide kinase 2, skeletal muscle)
- Dgkq (diacylglycerol kinase, theta)
- Ccnd3 (cyclin D3)
- Pnck (pregnancy upregulated non-ubiquitously expressed CaM kinase)
- Prkab1 (protein kinase, AMP-activated, beta 1 non-catalytic subunit)
- Hjv (hemojuvelin BMP co-receptor)
- Camkk1 (calcium/calmodulin-dependent protein kinase kinase 1, alpha)
- Map3k4 (mitogen-activated protein kinase kinase kinase 4)
- Ly6g6e (lymphocyte antigen 6 family member G6E)
- Camkv (CaM kinase-like vesicle-associated)
- Cdk13 (cyclin dependent kinase 13)
- Tgfbr3 (transforming growth factor, beta receptor III)
- Map3k21 (mitogen-activated protein kinase kinase kinase 21)
- Prkag3 (protein kinase, AMP-activated, gamma 3 non-catalytic subunit)
- Cdk6 (cyclin dependent kinase 6)
- Tgfbr3l (transforming growth factor, beta receptor III-like)
- Map2k7 (mitogen-activated protein kinase kinase 7)
- Pdk4 (pyruvate dehydrogenase kinase, isoenzyme 4)
- Ccnh (cyclin H)
- Itpka (inositol 1,4,5-trisphosphate 3-kinase A)
- Prkab2 (protein kinase, AMP-activated, beta 2 non-catalytic subunit)
- Mylk (myosin, light polypeptide kinase)
- Map3k5 (mitogen-activated protein kinase kinase kinase 5)
